Disease: PSAT deficiency
Species: Homo sapiens
Database: Alliance of Genome Resources disease annotations
Description: A serine deficiency that has material basis in deficiency of phosphoserine aminotransferase and is characterized by low concentartions of serine and flycine in plasma and cerebrospinal fluid.
Identifier: DOID:0050723
Synonyms: phosphoserine aminotransferase deficiency; PSATD
Parent terms: is a serine deficiency; is a microcephaly; is a visual epilepsy; is a Psychomotor Disorders
Evidence codes: IAGP association of genotype and phenotype; IEA electronic annotation

Associated genes (1):
- PSAT1 (phosphoserine aminotransferase 1): implicated via orthology, IEA based on SER1 (Sce) | implicated, IAGP
